Organism: Homo sapiens
Source: Human Protein Atlas

Genes (270):
- AADAC: (potential, p 1.63e-4)
- ABCA1: (potential, p 7.46e-4)
- ABCA6: (potential, p 1.47e-4)
- ACKR3: (potential, p 1.37e-4)
- ACOT1: (potential, p 2.44e-4)
- ACOT2: (potential, p 9.34e-4)
- ADAMTS16: (potential, p 8.93e-4)
- ADGRL2: (potential, p 3.09e-4)
- ADGRV1: (potential, p 1.08e-4)
- AKR1B1: (potential, p 6.55e-6)
- AKT3: (potential, p 3.15e-4)
- ANGPT1: (potential, p 9.02e-4)
- ANGPT2: (potential, p 4.53e-4)
- ANTXR1: (potential, p 2.26e-4)
- ARMCX2 (armadillo repeat containing X-linked 2): (potential, p 2.67e-4)
- ASPN: (potential, p 2.54e-4)
- BAALC: (potential, p 1.10e-4)
- BASP1: (potential, p 8.18e-4)
- BEND6: (potential, p 4.01e-4)
- BEX3: (potential, p 7.65e-5)
- BLMH: (potential, p 2.72e-4)
- BST1: (potential, p 2.62e-4)
- C1QTNF2: (potential, p 9.85e-5)
- C6: (potential, p 6.61e-4)
- CARTPT: (potential, p 3.21e-4)
- CAV1: (potential, p 4.86e-4)
- CC2D2A: (potential, p 3.78e-4)
- CCL14: (potential, p 1.26e-4)
- CCN2: (potential, p 4.39e-4)
- CD109: (potential, p 2.81e-4)
- CD36: (potential, p 8.64e-4)
- CD59: (potential, p 6.25e-5)
- CDH11: (potential, p 3.10e-4)
- CDH6: (potential, p 8.87e-5)
- CDIP1: (potential, p 4.85e-4)
- CDK14: (potential, p 7.32e-4)
- CDO1: (potential, p 2.56e-4)
- CFL2: (potential, p 5.12e-5)
- CGB5: (potential, p 4.90e-5)
- CGB8: (potential, p 5.42e-4)
- CHURC1: (potential, p 4.39e-4)
- CLDND1: (potential, p 1.34e-5)
- CLGN: (potential, p 4.80e-4)
- CLIP4: (potential, p 3.20e-4)
- CMTM3: (potential, p 6.44e-4)
- COL5A2: (potential, p 9.32e-4)
- COMMD10: (potential, p 1.51e-4)
- CPNE8: (potential, p 4.00e-5)
- CRABP2: (potential, p 7.02e-4)
- CSRNP1: (potential, p 4.30e-4)
- CST2: (potential, p 5.71e-4)
- CTHRC1: (potential, p 1.82e-4)
- CTNNAL1: (potential, p 3.67e-4)
- CYP1B1: (potential, p 1.61e-4)
- CYTL1: (potential, p 6.99e-5)
- DAB2: (potential, p 3.90e-4)
- DCBLD2: (potential, p 5.29e-4)
- DCN: (potential, p 3.86e-4)
- DEPP1: (potential, p 9.39e-4)
- DEXI: (potential, p 4.75e-4)
- DUSP1: (potential, p 1.22e-5)
- DYNC1I1: (potential, p 7.46e-5)
- ECH1: (potential, p 2.93e-4)
- EGFLAM: (potential, p 2.68e-4)
- EIF2AK4: (potential, p 4.65e-4)
- ELK3: (potential, p 1.78e-4)
- EMB: (potential, p 8.84e-4)
- ENG: (potential, p 7.45e-4)
- ENPEP: (potential, p 2.70e-4)
- ENSG00000263620: (potential, p 2.86e-4)
- ENSG00000285218: (potential, p 6.18e-5)
- EPDR1 (ependymin related 1): (potential, p 7.98e-5)
- EPM2A: (potential, p 1.64e-4)
- FAM228B: (potential, p 2.59e-4)
- FAM229B: (potential, p 9.88e-4)
- FAP: (potential, p 2.77e-4)
- FBLN5: (potential, p 1.47e-4)
- FBXO17: (potential, p 7.59e-4)
- FGF12: (potential, p 9.89e-4)
- FGL1: (potential, p 3.04e-4)
- FIBIN: (potential, p 5.50e-4)
- FKBP7: (potential, p 6.67e-4)
- FMO1: (potential, p 4.67e-4)
- FMO2 (flavin containing dimethylaniline monoxygenase 2): (potential, p 7.84e-4)
- FN1 (fibronectin 1): (potential, p 3.60e-4)
- FOXS1: (potential, p 6.30e-4)
- FRMD6: (potential, p 6.04e-4)
- GABARAPL2: (potential, p 6.62e-4)
- GALNT15: (potential, p 6.01e-4)
- GASK1B: (potential, p 2.29e-4)
- GATD3: (potential, p 5.53e-4)
- GCSH: (potential, p 9.27e-4)
- GFPT2: (potential, p 7.49e-4)
- GGT5: (potential, p 3.38e-4)
- GJA1: (potential, p 1.44e-5)
- GLT8D2: (potential, p 3.74e-4)
- GNA14: (potential, p 1.94e-4)
- GNAI1: (potential, p 4.45e-4)
- GNG11 (G protein subunit gamma 11): (potential, p 6.08e-4)
- GPC3: (potential, p 1.01e-4)
- GPR176: (potential, p 9.91e-6)
- GPR34: (potential, p 7.05e-4)
- GPX3: (potential, p 8.37e-4)
- GRP (gastrin releasing peptide): (potential, p 5.84e-4)
- GSDME: (potential, p 4.45e-5)
- GULP1: (potential, p 1.41e-4)
- GXYLT2: (potential, p 6.30e-4)
- HDIP1: (potential, p 2.05e-4)
- HIGD1B: (potential, p 9.27e-5)
- HP: (potential, p 5.23e-4)
- HTR2B (5-hydroxytryptamine receptor 2B): (potential, p 5.04e-5)
- HTRA1: (potential, p 5.15e-4)
- HTRA3: (potential, p 3.99e-4)
- IGFBP1 (insulin like growth factor binding protein 1): (potential, p 3.01e-4)
- IGFBP7 (insulin like growth factor binding protein 7): (potential, p 3.80e-4)
- IL1A: (potential, p 2.58e-4)
- INHBB: (potential, p 1.95e-4)
- ITGA5: (potential, p 9.34e-4)
- ITGAV: (potential, p 6.45e-5)
- ITIH4: (potential, p 3.89e-4)
- ITPRIP: (potential, p 5.84e-4)
- JCAD: (potential, p 4.14e-4)
- KLF9: (potential, p 9.99e-5)
- KLHL13: (potential, p 8.45e-4)
- LANCL2: (potential, p 5.55e-5)
- LBH: (potential, p 8.86e-4)
- LDB2: (potential, p 6.74e-4)
- LIN7A: (potential, p 7.81e-5)
- LOX: (potential, p 4.42e-4)
- LPL: (potential, p 1.21e-4)
- MAGED4B: (potential, p 1.13e-5)
- MAGEH1: (potential, p 3.45e-4)
- MAP2 (microtubule associated protein 2): (potential, p 7.53e-4)
- MAPK4: (potential, p 4.54e-4)
- MARCKS (myristoylated alanine rich protein kinase C substrate): (potential, p 8.43e-4)
- MATN3 (matrilin 3): (potential, p 2.11e-5)
- MDP1 (magnesium dependent phosphatase 1): (potential, p 1.22e-4)
- MEOX2: (potential, p 2.86e-4)
- MFAP3L: (potential, p 4.66e-4)
- MFGE8: (potential, p 5.21e-4)
- MMP23B: (potential, p 4.98e-4)
- MMRN2: (potential, p 2.06e-4)
- MPO: (potential, p 7.87e-4)
- MUC15: (potential, p 9.73e-4)
- NALCN: (potential, p 5.39e-5)
- NKAIN4 (sodium/potassium transporting ATPase interacting 4): (potential, p 3.92e-5)
- NNMT: (potential, p 4.23e-4)
- NPR1: (potential, p 7.17e-4)
- NPR3: (potential, p 7.25e-4)
- NPTX1: (potential, p 8.23e-5)
- NPY1R: (potential, p 8.40e-5)
- NR1D2: (potential, p 5.46e-4)
- NR4A3: (potential, p 3.82e-4)
- NRP1: (potential, p 3.33e-5)
- NT5E: (potential, p 5.50e-5)
- OLFML2B: (potential, p 2.33e-4)
- OPN3 (opsin 3): (potential, p 6.37e-4)
- OSBPL1A: (potential, p 3.48e-4)
- PACS1: (potential, p 1.02e-4)
- PAMR1: (potential, p 3.35e-4)
- PARN: (potential, p 9.22e-4)
- PCDH18: (potential, p 6.75e-4)
- PCDH7: (potential, p 1.57e-4)
- PCDHAC2: (potential, p 1.46e-4)
- PCDHB2: (potential, p 2.36e-4)
- PCDHB5: (potential, p 2.55e-4)
- PCOLCE2: (potential, p 4.00e-5)
- PDE2A: (potential, p 6.43e-4)
- PDGFRL: (potential, p 9.31e-4)
- PDK4 (pyruvate dehydrogenase kinase 4): (potential, p 2.10e-4)
- PDPN: (potential, p 5.24e-4)
- PHKG1: (potential, p 2.47e-4)
- PHYHIP: (potential, p 3.68e-5)
- PHYHIPL: (potential, p 5.75e-4)
- PIEZO2: (potential, p 8.15e-5)
- PIP4P2: (potential, p 3.11e-5)
- PLA2R1: (potential, p 1.50e-4)
- PLCL1: (potential, p 2.72e-4)
- PLIN2: (potential, p 3.43e-4)
- PLOD2: (potential, p 2.56e-4)
- PLPP1 (phospholipid phosphatase 1): (potential, p 9.17e-4)
- PLPPR4: (potential, p 2.09e-4)
- PLTP: (potential, p 5.06e-4)
- POSTN: (potential, p 2.56e-4)
- PPP1R12B: (potential, p 6.99e-4)
- PPP1R3B: (potential, p 4.93e-4)
- PRDM5 (PR/SET domain 5): (potential, p 4.26e-4)
- PRICKLE1: (potential, p 1.10e-4)
- PRIMA1 (proline rich membrane anchor 1): (potential, p 7.64e-4)
- PROS1: (potential, p 1.52e-4)
- PTGFR: (potential, p 1.73e-4)
- PWP2: (potential, p 4.01e-4)
- PXDC1: (potential, p 9.21e-4)
- PYGO1: (potential, p 6.79e-5)
- RAB31: (potential, p 1.75e-5)
- RAB34: (potential, p 1.57e-4)
- RAI14: (potential, p 9.34e-4)
- RAMP1: (potential, p 3.38e-5)
- RASA4 (RAS p21 protein activator 4): (potential, p 7.74e-4)
- RASA4B: (potential, p 8.15e-4)
- RASD1: (potential, p 8.56e-4)
- RASIP1: (potential, p 7.10e-4)
- RASSF8: (potential, p 3.14e-4)
- RBMS1: (potential, p 1.80e-4)
- RGS2: (potential, p 3.66e-5)
- RGS4: (potential, p 2.89e-4)
- RHEX: (potential, p 4.61e-4)
- RNF144A: (potential, p 4.20e-6)
- RRAGD: (potential, p 5.84e-4)
- RTL8B: (potential, p 9.60e-4)
- S100A12: (potential, p 5.10e-4)
- SCUBE2 (signal peptide, CUB domain and EGF like domain containing 2): (potential, p 6.11e-4)
- SEMA3E: (potential, p 7.41e-4)
- SEPTIN4: (potential, p 9.76e-4)
- SERPINA10: (potential, p 5.73e-4)
- SERPINE1: (potential, p 7.06e-6)
- SGCE: (potential, p 8.74e-4)
- SLC22A17: (potential, p 7.25e-4)
- SLC22A4: (potential, p 7.75e-4)
- SLC29A4: (potential, p 5.62e-4)
- SLC2A3: (potential, p 1.31e-4)
- SLC7A2: (potential, p 1.16e-4)
- SLCO2A1 (solute carrier organic anion transporter family member 2A1): (potential, p 4.18e-4)
- SMARCA1: (potential, p 8.37e-4)
- SNCA: (potential, p 9.75e-4)
- SNCG: (potential, p 9.87e-4)
- SPAG7: (potential, p 9.90e-4)
- SPARC: (potential, p 7.51e-4)
- SPIRE1: (potential, p 4.77e-4)
- SPOCK1: (potential, p 2.58e-4)
- SPRED1 (sprouty related EVH1 domain containing 1): (potential, p 2.63e-4)
- SRPX2: (potential, p 1.24e-4)
- ST3GAL6: (potential, p 1.68e-4)
- ST6GALNAC6: (potential, p 8.87e-4)
- STAC (SH3 and cysteine rich domain): (potential, p 4.85e-4)
- STARD8: (potential, p 2.98e-4)
- SVBP: (potential, p 8.22e-4)
- SVEP1: (potential, p 5.00e-4)
- SYN1: (potential, p 7.64e-4)
- SYN2: (potential, p 3.27e-4)
- SYNGR1 (synaptogyrin 1): (potential, p 1.07e-4)
- TACC1: (potential, p 4.19e-4)
- TCEAL7: (potential, p 1.06e-4)
- TDRP: (potential, p 5.73e-4)
- THBS1: (potential, p 1.40e-4)
- THRB: (potential, p 7.53e-4)
- TIMP2: (potential, p 2.51e-4)
- TLCD5: (potential, p 8.80e-4)
- TLR5: (potential, p 8.98e-4)
- TMEM240: (potential, p 3.16e-4)
- TMEM42: (potential, p 8.21e-4)
- TMEM45A: (potential, p 3.27e-4)
- TMSB15A: (potential, p 5.52e-5)
- TMTC1: (potential, p 4.87e-4)
- TPP1: (potential, p 6.52e-4)
- TPST1: (potential, p 2.40e-4)
- UGP2: (potential, p 9.80e-4)
- UPK1B: (potential, p 3.23e-4)
- USHBP1 (USH1 protein network component harmonin binding protein 1): (potential, p 2.57e-4)
- VCAN: (potential, p 7.37e-5)
- VPS35L: (potential, p 4.53e-4)
- VSTM2L: (potential, p 4.72e-4)
- VWF: (potential, p 1.93e-4)
- ZBTB10 (zinc finger and BTB domain containing 10): (potential, p 2.80e-4)
- ZC3H12C: (potential, p 3.09e-4)
- ZFPM2 (zinc finger protein, FOG family member 2): (potential, p 6.22e-4)
- ZNF22: (potential, p 1.63e-4)
- ZNF300: (potential, p 8.62e-4)
- ZNF480: (potential, p 2.99e-4)
- ZNF521: (potential, p 6.91e-4)

Gene class: Unfavorable prognostic genes in Stomach Adenocarcinoma (TCGA)
